GO term: phospholipid metabolic process
Species: Rattus norvegicus
Database: Gene Ontology annotations
Description: The chemical reactions and pathways involving phospholipids, any lipid containing phosphoric acid as a mono- or diester.
Identifier: GO:0006644
Synonyms: phospholipid metabolism
Parent terms: is a lipid metabolic process; is a organophosphate metabolic process
Child terms with annotated genes: glycerophospholipid metabolic process (249); sphinganine-1-phosphate metabolic process (2); sphingomyelin metabolic process (26); phospholipid biosynthetic process (190); phospholipid catabolic process (49); geranyl diphosphate metabolic process (3); geranylgeranyl diphosphate metabolic process (10); farnesyl diphosphate metabolic process (4); isopentenyl diphosphate metabolic process (17); dimethylallyl diphosphate metabolic process (7)
Aspect: biological process
Evidence codes: IBA biological aspect of ancestor; IDA direct assay; IEA electronic annotation; IMP mutant phenotype; ISO sequence orthology; ISS sequence or structural similarity; TAS traceable author statement

Genes annotated directly (17):
- Hmox1 (heme oxygenase 1): involved in, TAS PMID:12511545
- Agpat4 (1-acylglycerol-3-phosphate O-acyltransferase 4): involved in, ISO
- Pla2g2f (phospholipase A2, group IIF): acts upstream of or within, ISO | involved in, IEA
- Plaat3 (phospholipase A and acyltransferase 3): involved in, ISS; ISO
- Gdpd3 (glycerophosphodiester phosphodiesterase domain containing 3): involved in, ISO
- Plpp3 (phospholipid phosphatase 3): acts upstream of or within, ISO | involved in, IEA; ISS; IBA; ISO
- Pla2g10 (phospholipase A2, group X): acts upstream of or within, ISO | involved in, IEA
- Napepld (N-acyl phosphatidylethanolamine phospholipase D): involved in, IDA PMID:14634025
- Plpp1 (phospholipid phosphatase 1): involved in, IDA PMID:10359651; IEA; IBA; ISO
- Alox15b (arachidonate 15-lipoxygenase, type B): involved in, ISS; ISO
- Pnliprp2 (pancreatic lipase related protein 2): involved in, IMP PMID:32963038
- Plb1 (phospholipase B1): involved in, IDA PMID:1716922; IBA
- Gde1 (glycerophosphodiester phosphodiesterase 1): acts upstream of or within, ISO | involved in, ISS; IBA
- Acp6 (acid phosphatase 6, lysophosphatidic): involved in, ISO
- Plpp2 (phospholipid phosphatase 2): involved in, IEA; ISS; IBA; ISO
- Pla2g3 (phospholipase A2, group III): acts upstream of or within, ISO | involved in, IEA
- Cln8 (CLN8, transmembrane ER and ERGIC protein): acts upstream of or within, ISO | involved in, ISS; IBA; IEA; ISO

Genes annotated directly: involved in, IEA; IBA (5):
Plppr1 Plppr2 Plppr3 Plpp5 Plppr4

Genes annotated directly: involved in, IEA (17):
Lpcat1, Mboat2, Pla2g2d, Plppr5, Lpcat3, Pla2g2e, Lpcat2b, Pla2g12b, Proca1, Pla2g12a, Bloc1s6, Pla2g2c, Lpcat2, Oc90, Tafazzin, Plpp4, Pla2g1b

Genes annotated directly: involved in, IEA; ISO (5):
Angptl3, Cyp2w1, Lcat, Pla2g2a, Pla2g5

Genes annotated directly: acts upstream of or within, ISO (12):
AABR07028902.1, Apoa1, Enpp2, Fabp1, Gata6, Gdpd1, Lpcat4, Lyst, Nkx2-1, Pcsk9, Scp2, Snca

Shown not to apply (1):
- Tnxb (tenascin XB): acts upstream of or within, ISO

Further genes annotated to more specific terms (283):
Abca2 Abca3 Abca8 Abhd12 Abhd12b Abhd16a Abhd16b Abhd3 Abhd4 Abhd5 Abhd6 Abhd8 Acat2 Acsl6 Agap2 Agpat1 Agpat2 Ajuba Alox15 Apoa2 Apoa4 Arv1 Asah1 Atg14 Atm
Becn1 Bpnt1 Bpnt2 Cdipt Cds1 Cds2 Cept1 Cers1 Cers4 Cers5 Cert1 Chka Chkb Chpt1 Cln3 Crls1 Cwh43 Dbi Degs1 Dgka Dgkb Dgkd Dgke Dgkg Dgkh
Dgki Dgkk Dgkq Dgkz Dhdds Dhrs7b Dhrsx Dolk Dpm1 Dpm2 Dpm3 Efr3b Enpp7 Etnk1 Etnk2 Etnppl Fabp5 Far1 Fdft1 Fdps Fgf7 Fig4 Fitm1 Flvcr1 Galr2
Gdf1 Ggps1 Gnpat Gpaa1 Gpam Gpat2 Gpat3 Gpat4 Gpcpd1 Gusb Hadha Hexb Hmgcr Hmgcs1 Hsd3b1 Hycc1 Idi1 Idi2 Idi2-ps1 Idi2l2 Impa1 Impa2 Inpp1 Inpp4a Inpp4b
Inpp5a Inpp5b Inpp5d Inpp5e Inpp5f Inpp5j Inpp5k Inppl1 Ip6k1 Ip6k2 Ip6k3 Ipmk Isyna1 Itpka Itpkb Itpkc Kdsr Lclat1 Lipc Liph Lipi LOC102551575 LOC120097764 LOC134482631 LOC134482634
LOC134482635 LOC134482866 LOC134484812 Lpgat1 Lpin1 Mboat1 Mboat7 Mecp2 Mppe1 Mtm1 Mtmr1 Mtmr2 Mtmr3 Mtmr4 Mtmr6 Mtmr7 Mvd Mvk Naaa Nr1h2 Nr1h3 Nudt4 Nus1 Ocrl Osbp
Pcyt1a Pcyt1b Pcyt2 Pemt Pgap2 Pgap3 Pgap4 Pgp Pgs1 Phka1 Pi4k2a Pi4k2b Pi4ka Pi4kb Piga Pigb Pigc Pigf Pigg Pigh Pigl Pigm Pign Pigo Pigp
Pigq Pigs Pigu Pigv Pigw Pigx Pigz Pik3c2a Pik3c2b Pik3c2g Pik3c3 Pik3ca Pik3cb Pik3cd Pik3cg Pik3r1 Pik3r4 Pik3r5 Pikfyve Pip4k2a Pip4k2b Pip4k2c Pip4p1 Pip4p2 Pip5k1a
Pip5k1b Pip5k1c Pip5kl1 Pisd Pitpnc1 Pitpnm1 Pitpnm2 Pla2g15 Pla2g4a Pla2g4b Pla2g4c Pla2g4d Pla2g4e Pla2g4f Pla2g6 Pla2g7 Plaat1 Plaat5 Plcb1 Plcb2 Plcb3 Plcb4 Plcd1 Plce1 Plcg1
Plcg2 Plch2 Plcl1 Plcl2 Pld1 Pld2 Pld6 Plpp6 Plscr1 Pmvk Pnpla3 Pnpla6 Pnpla7 Pnpla8 Pon1 Ppard Prdx6 Psap Ptdss1 Ptdss2 Pten Ptpmt1 Ptprq Sacm1l Selenoi
Serac1 Serinc1 Serinc2 Serinc5 Sgms1 Sgms2 Sgpp1 Sh3glb1 Sh3yl1 Slc30a5 Smg1 Smpd1 Smpd2 Smpd3 Smpd4 Smpd5 Smpdl3b Sphk2 Sptlc1 Sptlc2 Sptssa Srd5a3 Stard7 Synj1 Synj2
Tamm41 Tmem150a Tmem38b Tnfaip8l3 Ttc7b Uvrag Vac14 Vapa
